response to UV (GO:0009411)
Mus musculus, miEAA, GO Annotations indirect mature

microRNAs (100):
mmu-miR-546, mmu-miR-23a-3p, mmu-miR-144-3p, mmu-miR-292a-5p, mmu-miR-1946a, mmu-miR-466q, mmu-miR-339-5p, mmu-miR-9-5p, mmu-miR-101b-3p, mmu-miR-301b-3p, mmu-miR-30e-5p, mmu-miR-362-3p, mmu-let-7b-5p, mmu-miR-138-5p, mmu-miR-133a-3p, mmu-miR-511-5p, mmu-miR-3471, mmu-miR-1955-3p, mmu-miR-378a-3p, mmu-miR-27a-3p, mmu-miR-539-3p, mmu-miR-1955-5p, mmu-miR-340-5p, mmu-miR-129-5p, mmu-miR-3089-5p,
mmu-miR-338-5p, mmu-miR-1a-3p, mmu-miR-3113-5p, mmu-miR-298-5p, mmu-miR-223-3p, mmu-miR-1224-5p, mmu-miR-763, mmu-miR-203-3p, mmu-miR-381-3p, mmu-miR-302d-3p, mmu-miR-3065-5p, mmu-miR-302b-3p, mmu-miR-329-3p, mmu-miR-350-3p, mmu-miR-129-2-3p, mmu-miR-143-3p, mmu-miR-3085-3p, mmu-miR-5135, mmu-miR-1971, mmu-miR-206-3p, mmu-miR-294-3p, mmu-miR-19b-3p, mmu-miR-291a-3p, mmu-miR-344g-3p, mmu-miR-804,
mmu-miR-7b-5p, mmu-miR-3110-5p, mmu-miR-1197-3p, mmu-miR-3474, mmu-miR-181b-5p, mmu-miR-5127, mmu-miR-495-3p, mmu-miR-155-5p, mmu-miR-665-3p, mmu-miR-1199-5p, mmu-miR-124-3p, mmu-miR-5101, mmu-miR-1896, mmu-miR-451a, mmu-miR-5125, mmu-miR-34b-5p, mmu-miR-290a-5p, mmu-miR-539-5p, mmu-miR-291b-3p, mmu-miR-3572-3p, mmu-miR-375-3p, mmu-miR-10b-5p, mmu-miR-24-3p, mmu-miR-875-5p, mmu-miR-1192,
mmu-miR-3064-5p, mmu-miR-876-5p, mmu-miR-302a-3p, mmu-miR-10a-5p, mmu-miR-706, mmu-miR-1981-5p, mmu-miR-759, mmu-miR-3082-5p, mmu-miR-26a-5p, mmu-miR-1195, mmu-miR-3087-3p, mmu-miR-105, mmu-miR-295-3p, mmu-miR-669f-3p, mmu-miR-3470b, mmu-miR-15a-5p, mmu-miR-125b-5p, mmu-miR-503-5p, mmu-miR-150-5p, mmu-miR-425-5p, mmu-miR-709, mmu-miR-297a-5p, mmu-miR-23a-5p, mmu-miR-139-5p, mmu-miR-129-1-3p
